# mRNA pseudouridine synthesis

Organism: Gallus gallus
Source: Gene Ontology annotations
Aspect: biological process
Evidence codes: IBA biological aspect of ancestor; IEA electronic annotation

The intramolecular conversion of uridine to pseudouridine in an mRNA molecule.

Genes annotated directly (5):
- DKC1 (dyskerin pseudouridine synthase 1): involved in, IBA
- TRUB2 (TruB pseudouridine synthase family member 2): involved in, IBA; IEA
- PUS3 (pseudouridylate synthase 3): involved in, IBA
- PUSL1 (pseudouridylate synthase-like 1): involved in, IBA
- PUS1 (pseudouridylate synthase 1): involved in, IBA; IEA

Genes annotated directly: involved in, IEA (6):
- PUS7 (pseudouridine synthase 7)
- A0A8V0ZRA9
- RPUSD3 (RNA pseudouridylate synthase domain containing 3)
- RPUSD2 (RNA pseudouridylate synthase domain containing 2)
- PUS7L (pseudouridylate synthase 7 like)
- RPUSD4 (RNA pseudouridylate synthase domain containing 4)

Identifier: GO:1990481
Synonyms: mRNA pseudouridylation
Parent terms: is a pseudouridine synthesis; is a mRNA modification
